Organism: Homo sapiens
Source: DisGeNET, all sources
Class: Neoplastic Process

Score 0.3 or more (29):
ABL1, BCR, JAK2, SETBP1, ASXL1, CSF3R, NRAS, BRAF, RUNX1, IFNA2, PRTN3, WT1, PRAME, GSTP1, TERT, ALOX5, MAPK14, HMMR, PER2, BMAL1, CA9, CRY2, PER3, BIRC5, CRY1,
HSPA5, PER1, DDX41, ETNK1

Score 0.1 to 0.3 (66):
HES1 SIPA1 SH2B3 CHORDC1 ABL2 KIT NCSTN MPL TET2 THPO AKT1 BCL2 BMI1 CD34 CD38 CDKN2A CDKN2B CCR7 CSF2 CSF3 CTNNB1 ETV6 MECOM EVPL PTK2B
FLT3 G6PD GSTM1 GSTT1 HMOX1 HOXA9 IRF8 IFNA1 IFNA13 IL2 IL3 MCL1 MTHFR MTTP MYC NUP98 PDGFRA ABCB1 PIK3CA PIK3CB PIK3CD PIK3CG MAPK1 PTEN PTPN6
SRSF2 SLC22A1 STAT3 STAT5A STAT5B TNF TP53 VEGFA CNTNAP1 ABCG2 AGPAT2 CHEK2 TBC1D9 SIRT1 BSCL2 MIR21

Score below 0.1, mostly text-mined (1077):
EGFR, FN1, PTPA, SRC, NR0B2, BCL2L11, HSPA4, HSP90AA1, IGH, IL2RA, MMP9, TGFB1, IKZF1, HPGDS, CCND1, CEBPA, CYP3A5, DPP4, HLA-A, IFNG, IGF1, ISG20, ABCC1, PPARG, EZH2,
FANCB, GEM, HLA-DRB1, IL4, KDR, KIR3DL1, KRAS, MME, SCT, TNFSF10, ABCB6, MSI2, SLCO6A1, GSTK1, H3P10, ACTB, BRCA1, CALCA, CDKN1A, CRK, ATN1, EPHB2, ERBB2, GATA2, HRAS,
IL1B, LCN2, PCNA, PDGFRB, POU2F1, RASA1, CCL3, SOAT1, STAT1, CXCR4, AIMP2, SOCS1, GRAP2, AHSA1, RNF19A, POLDIP2, AHI1, ANPEP, BCL2L1, CASP3, CBFB, CD6, CDK4, CDKN1B, EPHA8,
FGFR1, FGFR4, FOXO3, GOLGA4, GSK3B, HP, ICAM1, IL1A, LYN, MAP6, KITLG, MYB, NME1, NME2, NPM1, PECAM1, PLK1, PML, MAP2K7, PSMB6, PTPN11, ATXN1, CXCL12, SET, SKI,
TAL1, TP73, YY1, CDR3, EIF3A, BECN1, SOCS3, ESPL1, HDAC9, GAB2, CBY1, SLCO1B3, DLL1, LEF1, MEG3, DDX43, CIP2A, FIP1L1, RBM45, CAVIN1, LAMA1, MIR30A, NME1-NME2, COMMD3-BMI1, ADA,
PARP1, APAF1, AXL, BCL6, CASP1, CAT, CAV1, RUNX1T1, CD247, CD14, CD19, CD86, CD33, CD44, CDK2, CDK6, ABCC2, CRKL, CYP2B6, CYP3A4, DCC, DNMT1, E2F1, EGR1, EIF4E,
ELANE, EPHB4, EPO, ERCC2, FCGR3A, FCGR3B, FHIT, FOS, MTOR, FUT4, GSTM2, H2AX, HNRNPA1, IDH1, IL6, IRF4, JUNB, LBR, LEP, LTC4S, MDM2, MDM4, KMT2A, MSH3, MUC1,
MYH11, NCAM1, NFE2L2, NOTCH1, CCN3, NTRK1, PTPN1, RARA, RELA, SELL, AURKA, SYT1, TRBV20OR9-2, TGM2, XRCC1, ZNF224, PRDM2, NR1I2, BCL10, YAP1, CIB1, MRPL28, SUB1, NLRP1, NXT1,
WT1-AS, BACH2, GORASP1, WNK1, ARHGAP24, NUDCD1, LINC01194, MIR451A, BCRP3, HNRNPA1P10, H3P9, ADAR, PLIN2, AHR, ALOX15, ANXA5, BIRC3, XIAP, FAS, ATM, B2M, BAX, CALR, CD7, CD9,
CD40, CD59, CDH13, CYP1A1, CYP2C8, CYP2D6, CD55, DNMT3A, DUSP1, EIF4EBP1, ELN, EPAS1, ERG, ESR1, ETS1, F2R, FANCD2, FBN2, FGF2, FGFR3, FOXM1, FOXO1, FUT1, XRCC6, GABPA,
GLRX, GRB2, GUSB, GZMH, HBG1, HBG2, HLA-B, HNRNPK, HOXA10, HOXA11, AGFG2, IDH2, IFI27, IFNAR2, IFNB1, IGF2, IL1RAP, IL3RA, IL7, CXCL8, IL10, IL18, INPP5D, IRF1, IRF2,
ITGA2, ITGB3, KIR2DS1, KRT7, LEPR, LGALS3, LTB, SMAD1, MEFV, MLH1, NR3C2, MMP8, MPO, ODC1, P2RX5, PAK1, PRKN, PDGFB, SLC25A3, MAPK3, MAPK9, MAP2K1, PSMD9, PTHLH, RAC2,
RAN, RANGAP1, REG1A, REN, RNASE3, RNASEL, ROS1, SFRP1, SIAH2, SKP2, SMARCB1, SPARC, TGFBR2, UNG, XK, DEK, HMGA2, H4C9, GFI1B, H4C1, H4C4, H4C6, H4C12, H4C11, H4C3,
H4C8, H4C2, H4C5, H4C13, H4C14, BLZF1, CES2, SOCS2, SPHK1, MBD2, PDCD5, MSC, CLOCK, RGS6, POM121, ZNRD2, PDLIM5, DCTN6, EBP, HPSE, IL24, COBLL1, KLRK1, ZNF423, OSBP2,
DNAJC2, TRIB2, CD274, TMED7, SLC22A17, SCLY, UGT1A1, PACC1, WDR11, TCIM, EXOSC5, CD177, STIM2, CDCP1, TLCD3B, H4C16, SPRED2, TICAM2, SNHG5, MIR130A, MIR140, MIR150, MIR17, MIR29B1, MIR29B2,
MIR34A, MIR17HG, MIR328, MIR196B, KIR2DL5B, H4C15, MIR486-1, POTEF, RGPD2, HOTAIR, BSPH1, KIR2DS2, TMED7-TICAM2, KLRC4-KLRK1, P2RX5-TAX1BP3, H3P23, ABCA3, ABCA4, ABO, ABR, ACACA, ADAM8, ADORA1, AGER, JAG1,
AK1, ALB, ALCAM, ALDH1A1, ALK, ALPI, ALPP, BIN1, ANGPT1, KLK3, FASLG, AQP5, AQP9, AR, ABCC6, ARG1, ARG2, ARRB2, ARSF, ASS1, ATF3, ATP5F1E, ATP6AP1, BAGE, BCAT1,
OPN1SW, BCRP4, BGLAP, BID, BIK, BLK, BMP1, BMP4, BTG1, CASP10, RUNX3, CBL, CCK, CCND2, CCND3, CD1A, CD1C, CD2, CD5L, MS4A1, CD27, CD47, CD68, CD69, CDA,
CDC42, CDH1, CDH2, CDKN1C, CDKN2C, CDKN2D, CDX2, CEACAM5, CES1, CEACAM4, CHEK1, CHUK, TPP1, CMD1B, LTB4R, MAP3K8, CR1, CREB1, CREBBP, CRP, CRYZ, CSF1, CST3, CTAG1B, CTLA4,
CTSB, CTSL, CYBB, CYLD, DAPK1, ACE, GADD45A, DDIT3, DDX10, DECR1, DEFA1, NQO1, DLX4, SARDH, DNM2, DNMT3B, DNTT, DOK1, DVL1, DVL3, E2F3, EDNRB, EGF, EIF4A1, EIF4A2,
EN2, ENPEP, EP300, EPHA3, EPS8, ERN1, ETS2, F3, F9, FAP, FCAR, FCER1G, FEB1, FGF1, FGF4, FGF13, FOXC1, FOLR2, NR5A2, FUT8, GAPDH, GAS2, GAS6, GATA1, GFI1,
B4GALT1, GH1, GHRH, GJB2, GP1BA, GPI, GPX3, GSPT1, GYPA, GYPB, GYPE, GZMB, HDAC1, HDC, HDLBP, HGF, HIC1, HIF1A, HINT1, HK2, HLA-C, HLA-DMA, HLA-DOA, HLA-DPA1, HLA-DPB1,
HLA-DQB1, HLA-DRB3, HLA-DRB4, HLX, HMBS, HMGB1, HNRNPA2B1, HOXA@, HOXA4, HOXA5, HOXA13, HOXB1, HOXC@, HOXC4, HOXC5, HOXC6, HOXD13, HPRT1, AGFG1, HSPA8, HSPB1, HSPB2, HSPG2, HTC2, IAPP,
IFIT2, IFN1@, IFNA17, IFNAR1, IGF1R, CCN1, IL5, TNFRSF9, IL17A, IMPA1, CXCL10, INPPL1, IRF5, IRS1, ITGA4, ITGAM, ITGB2, JAK1, JAK3, KIR2DL2, KIR2DS4, KIR2DS5, KIR3DL2, KLRC1, KPNB1,
LAG3, LCK, LDLR, LGALS9, LIF, LIG3, LMNA, LMO2, LTA4H, LTA, LTF, EPCAM, MXD1, SMAD5, SMAD6, MAFG, MEF2C, MGST2, MMP2, MMP11, MMP14, MOS, MPP1, MRC1, MSR1,
MVD, MYCN, GADD45B, NF1, NFKB1, NFKBIA, NGF, NKG7, NOTCH2, NPPB, OAZ1, TNFRSF11B, ORM1, P4HB, PEBP1, FURIN, PAK3, PBX1, PCBP2, PCM1, PCYT1A, PF4, PFKFB3, PIM1, PKM,
PLCD1, PLXNA1, PMAIP1, PMP22, PRRX1, SEPTIN5, POLB, PON1, POU5F1, POU5F1B, PPARD, PPBP, PPP1R1A, PPP2R5C, PRKAA1, PRKAA2, PRKAB1, PRKCA, PRKCH, MAPK7, MAPK8, PSMB2, PSMD4, PSMD12, PTCH1,
PTH, PTGS1, PTGS2, PTN, PTPN2, PTPRC, PTPRF, PTPRG, RAC1, RAD51, RAF1, RALA, KDM5A, RBP2, RET, RFX3, RHD, BRD2, RPL10, RPL22, RPS6KB1, RPS27A, RRM2, S100A6, SRL,
CCL2, CCL3L1, CCL16, CCL19, CCL21, XCL1, SELE, SELP, SEMG1, SETMAR, SFRP2, SRSF1, ST3GAL1, ST8SIA1, SIX1, SLCO1A2, SLC22A4, SLC22A5, SNAP25, FSCN1, SOD2, SOX4, SPI1, SPP1, SRPK1,
SRY, SSRP1, SSX2, STAT2, STIM1, SYCP1, SYK, TAT, TAFAZZIN, TBCC, TBXA2R, TCF4, HNF1A, TCF7, TCN1, TEK, TERC, TERF1, TFAP2A, TFR2, TFRC, THBS1, THBS2, THY1, TIE1,
TIMP1, TIMP2, TKT, TNFRSF1A, TP53BP1, TPI1, TPO, TRAF6, TRH, TTR, TWIST1, TXN, TYMS, USF2, VIM, VIP, VIS1, WAS, WNT2, WNT5A, WRN, XBP1, XBP1P1, XPO1, XRCC5,
ZAP70, ZFX, CNBP, USP7, ST8SIA4, HRX, ST7, ARHGEF5, MLF2, KMT2D, TCL1A, TAM, DVL1P1, TKTL1, AXIN2, BAP1, BRAP, FZD4, FZD7, ULK1, DYRK2, PPFIA1, PIK3R3, THOC5, PDLIM4,
AKR1C3, KCNK5, NUMB, DYNLL1, IRS2, EIF3B, TRADD, RIPK1, TNFRSF10B, TNFRSF10A, IL18R1, PROM1, CCNA1, TIMELESS, HSPB3, TRPA1, HAP1, SPAG9, DOK2, GPRC5A, USP10, ARHGEF1, AURKB, IL32, KLF4,
CD163, PPIG, ADIPOQ, NCR1, ATG5, PMPCB, AKAP12, RIN1, TCL1B, HERPUD1, DCAF1, KMT2B, MTSS1, BMS1, DLEC1, HNRNPDL, FRAT1, PTPRU, LRPPRC, TOB1, EBI3, ABI2, CEBPZ, ZMPSTE24, TRIM22,
CITED2, DLC1, PRMT5, CIB2, AGR2, SLC19A2, CD226, ZMYND11, CYSLTR1, LILRB1, SMR3B, PPARGC1A, MLLT11, RAB40B, GLIPR1, NUDT21, DIDO1, PTP4A3, PSIP1, RASSF1, WIF1, POLG2, RNF139, DUSP12, ZHX2,
CARD8, PEG10, ARHGAP26, ATG4B, FAM168A, NUP160, SF3B1, ICMT, CBX5, SUZ12, MAFF, GCA, PRDX5, SULT4A1, PRKD2, PNKD, SERBP1, HSPB8, GNL3, AGO1, HAVCR1, NOX1, B3GAT1, PDCD4, SGSM3,
SETD2, SPANXA1, GEMIN4, PCA3, ADIPOR1, KMT5B, DCDC2, IL23A, GDE1, PIAS4, GINS2, WWOX, RTEL1, ADA2, BCL11A, H2BC12L, KRT20, HMGCLL1, UGT1A10, UGT1A8, UGT1A7, UGT1A6, UGT1A4, CT55, RMND1,
SLC47A1, ELP2, QRSL1, FBXW7, PI4K2B, SOX6, STAP2, LTB4R2, CYP26B1, DIABLO, POLE4, CHPT1, CIAPIN1, RALGAPB, SALL4, THAP11, VANGL2, AICDA, BIRC6, RNF213, POLD4, PTBP2, CTDSP1, KMT2C, SCPEP1,
PRDM16, EBF2, RBM15, PORCN, BCL11B, MARCKSL1, CUEDC2, ADIPOR2, MCPH1, HAND2-AS1, NANOG, DHDDS, WLS, ASRGL1, SPX, COL18A1, AMN, CRISPLD2, ITCH, MAGT1, PRAM1, RPAIN, MCM8, TRIM63, LMNB2,
LHX4, WDR20, SFXN1, NLRP3, MARCHF3, PACRG, A2ML1, SEPTIN10, RNF217, RASEF, CLEC12A, GPR180, SPRED1, RTL3, SACK1B, CTAG1A, MAMDC2, NCR3, SGMS1, NEAT1, PGP, SLC26A11, ABCB5, RTL4, H3P44,
NUP43, MALAT1, RTL1, FENDRR, BCRP2, MIRLET7B, MIR107, MIR10A, MIR124-1, MIR126, MIR130B, MIR139, MIR143, MIR146A, MIR147A, MIR152, MIR155, MIR15A, MIR181C, MIR182, MIR183, MIR184, MIR188, MIR199B, MIR203A,
MIR205, MIR214, MIR215, MIR217, MIR219A2, MIR22, MIR222, MIR223, MIR23A, MIR29A, MIR30E, MIR320A, MIR96, CCL3L3, MIR148B, MIR326, MIR378A, MIR424, DUXAP10, MIR362, MIR493, MIR494, ZNF704, POU5F1P3, BCRP1,
POU5F1P4, UCA1, SFTPA1, MIR570, MIR574, MIR577, MIR622, MIR660, DEFA1B, HULC, SPANXA2, CD24, MIR1275, MIR1301, ALL2, MIR2278, MIR3142, MICA, MIR4701, MYMX, LOC102724334, BGLT3, CERNA3, RN7SL263P, LINC02605,
H3P13, H3P5

Disease: Myeloid Leukemia, Chronic
UMLS: C0023473
